GO0010467 gene expression
Homo sapiens, miEAA, miRWalk GO mature

microRNAs (321):
hsa-miR-25-5p, hsa-miR-503-5p, hsa-miR-26b-5p, hsa-miR-340-3p, hsa-miR-488-5p, hsa-miR-151a-3p, hsa-miR-106b-5p, hsa-miR-142-3p, hsa-miR-483-3p, hsa-miR-218-5p, hsa-miR-3177-3p, hsa-miR-30c-1-3p, hsa-miR-23b-3p, hsa-let-7e, hsa-miR-145-5p, hsa-miR-1247-5p, hsa-miR-449c-5p, hsa-miR-17-3p, hsa-let-7b-5p, hsa-miR-196a-3p, hsa-miR-324-5p, hsa-miR-92a-3p, hsa-miR-22-3p, hsa-miR-1301-3p, hsa-miR-302d-3p,
hsa-miR-30a-3p, hsa-miR-122-5p, hsa-miR-1-3p, hsa-miR-361-5p, hsa-miR-935, hsa-miR-106b-3p, hsa-miR-1250-5p, hsa-miR-34b-5p, hsa-miR-1915-5p, hsa-miR-3157-5p, hsa-miR-940, hsa-miR-18a-3p, hsa-miR-139-5p, hsa-miR-429, hsa-miR-18b-5p, hsa-miR-301a-3p, hsa-miR-1228-3p, hsa-miR-185-3p, hsa-miR-1296-5p, hsa-miR-128-3p, hsa-miR-1237-3p, hsa-miR-455-3p, hsa-miR-181d-5p, hsa-miR-500a-5p, hsa-miR-33a-5p,
hsa-miR-628-5p, hsa-miR-99b-5p, hsa-miR-378a-3p, hsa-let-7i-5p, hsa-miR-200b-3p, hsa-miR-146a-5p, hsa-let-7c, hsa-miR-199a-5p, hsa-miR-186-5p, hsa-miR-296-3p, hsa-miR-206, hsa-miR-210-3p, hsa-miR-326, hsa-miR-1229-3p, hsa-miR-135b-5p, hsa-miR-10a-3p, hsa-miR-302a-3p, hsa-miR-615-3p, hsa-miR-155-5p, hsa-miR-328-3p, hsa-miR-212-3p, hsa-let-7e-5p, hsa-miR-505-3p, hsa-let-7a-5p, hsa-miR-23b-5p,
hsa-miR-425-5p, hsa-miR-197-3p, hsa-miR-15a-5p, hsa-miR-519d-3p, hsa-miR-198, hsa-miR-1236-3p, hsa-miR-1227-3p, hsa-miR-497-5p, hsa-miR-376a-3p, hsa-miR-500a-3p, hsa-miR-769-5p, hsa-miR-30a-5p, hsa-miR-24-2-5p, hsa-miR-23a-3p, hsa-miR-373-3p, hsa-miR-9-5p, hsa-miR-16-5p, hsa-miR-99a-3p, hsa-miR-219a-5p, hsa-miR-30c-2-3p, hsa-miR-625-5p, hsa-miR-28-5p, hsa-miR-450a-5p, hsa-miR-519c-3p, hsa-miR-21-5p,
hsa-miR-1287-5p, hsa-miR-24-3p, hsa-miR-1180-3p, hsa-miR-196b-3p, hsa-miR-874-3p, hsa-miR-532-3p, hsa-miR-378a-5p, hsa-miR-199b-5p, hsa-miR-320b, hsa-miR-630, hsa-miR-3605-3p, hsa-miR-193a-5p, hsa-miR-1303, hsa-miR-99a-5p, hsa-miR-146b-5p, hsa-miR-20b-5p, hsa-miR-30c-5p, hsa-miR-338-3p, hsa-miR-193a-3p, hsa-miR-26a-5p, hsa-miR-3943, hsa-miR-330-3p, hsa-miR-613, hsa-miR-1260b, hsa-miR-222-3p,
hsa-miR-760, hsa-miR-25-3p, hsa-miR-19a-3p, hsa-miR-425-3p, hsa-miR-214-3p, hsa-miR-664a-3p, hsa-miR-708-5p, hsa-miR-30d-5p, hsa-miR-135a-5p, hsa-miR-628-3p, hsa-miR-21-3p, hsa-miR-1292-5p, hsa-miR-148b-5p, hsa-miR-877-5p, hsa-miR-125b-5p, hsa-miR-196b-5p, hsa-miR-769-3p, hsa-miR-208a-3p, hsa-miR-22-5p, hsa-miR-15b-5p, hsa-miR-194-5p, hsa-let-7d-5p, hsa-miR-3188, hsa-miR-3615, hsa-miR-34b-3p,
hsa-miR-449b-5p, hsa-miR-144-3p, hsa-miR-106a-5p, hsa-miR-27b-3p, hsa-miR-302c-3p, hsa-miR-101-3p, hsa-miR-191-5p, hsa-miR-671-5p, hsa-miR-491-5p, hsa-miR-483-5p, hsa-miR-193b-3p, hsa-miR-301b-3p, hsa-miR-141-3p, hsa-let-7g-5p, hsa-miR-519a-3p, hsa-miR-182-3p, hsa-miR-34a-5p, hsa-miR-19b-3p, hsa-miR-30b-5p, hsa-let-7a-3p, hsa-miR-18a-5p, hsa-miR-589-3p, hsa-miR-99b-3p, hsa-miR-150-5p, hsa-miR-765,
hsa-miR-324-3p, hsa-miR-7-5p, hsa-miR-16-2-3p, hsa-miR-20a-3p, hsa-miR-378c, hsa-miR-181a-5p, hsa-miR-129-5p, hsa-miR-342-5p, hsa-miR-548b-3p, hsa-miR-132-3p, hsa-miR-421, hsa-miR-148b-3p, hsa-miR-320c, hsa-miR-330-5p, hsa-miR-548a-3p, hsa-miR-31-3p, hsa-miR-652-3p, hsa-miR-149-5p, hsa-miR-636, hsa-miR-1268a, hsa-miR-346, hsa-miR-941, hsa-miR-433-3p, hsa-miR-339-5p, hsa-miR-377-3p,
hsa-miR-1307-3p, hsa-miR-744-5p, hsa-miR-501-5p, hsa-miR-30b-3p, hsa-miR-34c-5p, hsa-miR-195-5p, hsa-miR-454-3p, hsa-miR-340-5p, hsa-miR-1913, hsa-miR-138-5p, hsa-miR-451a, hsa-miR-3679-3p, hsa-miR-126-3p, hsa-miR-216a-5p, hsa-miR-98-5p, hsa-miR-133a-3p, hsa-let-7f-5p, hsa-miR-605-5p, hsa-miR-542-5p, hsa-miR-181b-5p, hsa-miR-205-5p, hsa-miR-3176, hsa-miR-422a, hsa-miR-130b-5p, hsa-miR-182-5p,
hsa-miR-96-5p, hsa-miR-598-3p, hsa-miR-361-3p, hsa-miR-124-3p, hsa-miR-100-5p, hsa-miR-1914-5p, hsa-miR-590-3p, hsa-miR-140-5p, hsa-miR-365a-3p, hsa-miR-200c-3p, hsa-miR-140-3p, hsa-miR-130a-3p, hsa-miR-29b-3p, hsa-miR-505-5p, hsa-miR-148a-3p, hsa-miR-143-3p, hsa-let-7c-5p, hsa-miR-423-5p, hsa-miR-17-5p, hsa-miR-363-3p, hsa-miR-193b-5p, hsa-miR-221-3p, hsa-let-7d, hsa-miR-877-3p, hsa-miR-217-5p,
hsa-let-7f-1-3p, hsa-miR-449a, hsa-miR-93-5p, hsa-miR-372-3p, hsa-miR-154-5p, hsa-miR-188-5p, hsa-miR-30e-3p, hsa-miR-107, hsa-miR-92a-1-5p, hsa-miR-576-5p, hsa-miR-103a-3p, hsa-miR-221-5p, hsa-miR-504-5p, hsa-miR-1225-3p, hsa-miR-32-5p, hsa-miR-10a-5p, hsa-mir-31, hsa-miR-29a-3p, hsa-miR-342-3p, hsa-miR-376a-5p, hsa-miR-185-5p, hsa-miR-192-5p, hsa-miR-302b-3p, hsa-miR-345-5p, hsa-miR-149-3p,
hsa-miR-663a, hsa-miR-766-3p, hsa-miR-1224-3p, hsa-miR-200a-3p, hsa-miR-33b-5p, hsa-miR-519b-3p, hsa-miR-502-3p, hsa-miR-199a-3p, hsa-miR-215-5p, hsa-miR-629-5p, hsa-miR-223-3p, hsa-miR-137-3p, hsa-mir-877, hsa-miR-1226-3p, hsa-miR-31-5p, hsa-miR-27a-3p, hsa-miR-423-3p, hsa-miR-331-3p, hsa-miR-125a-5p, hsa-miR-151a-5p, hsa-miR-375-3p, hsa-miR-374b-5p, hsa-miR-196a-5p, hsa-miR-20a-5p, hsa-miR-374a-5p,
hsa-miR-3200-3p, hsa-miR-1295a, hsa-miR-15a-3p, hsa-miR-2110, hsa-miR-1225-5p, hsa-miR-374a-3p, hsa-miR-181c-5p, hsa-miR-93-3p, hsa-miR-92b-3p, hsa-miR-335-5p, hsa-miR-339-3p, hsa-miR-484, hsa-miR-30e-5p, hsa-miR-320a-3p, hsa-miR-183-5p, hsa-miR-29c-3p, hsa-miR-130b-3p, hsa-miR-10b-5p, hsa-miR-204-5p, hsa-miR-224-5p, hsa-miR-424-5p
